PMC6547541-13059 2019 1713 MOESM2 ESM.xlsx-PageRank DN-Unnamed 90
Homo sapiens, Enrichr library Rummagene signatures

Study: PMC6547541
Set type: gene sets mined from supplementary tables of open-access papers
Resource: https://rummagene.com/

Labelled down (23):
- RBM15B (RNA binding motif protein 15B)
- MNAT1 (MNAT1 component of CDK activating kinase)
- TRIM24 (tripartite motif containing 24)
- YAP1 (Yes1 associated transcriptional regulator)
- SMAD6 (SMAD family member 6)
- MRTFA (myocardin related transcription factor A)
- ZSCAN21 (zinc finger and SCAN domain containing 21)
- TADA3 (transcriptional adaptor 3)
- NUP85 (nucleoporin 85)
- ZNF219 (zinc finger protein 219)
- TRAF7 (TNF receptor associated factor 7)
- S1PR1 (sphingosine-1-phosphate receptor 1)
- TOP1 (DNA topoisomerase I)
- TIPARP (TCDD inducible poly(ADP-ribose) polymerase)
- TP53INP1 (tumor protein p53 inducible nuclear protein 1)
- ZBTB16 (zinc finger and BTB domain containing 16)
- TNFSF13 (TNF superfamily member 13)
- THRAP3 (thyroid hormone receptor associated protein 3)
- TRIM11 (tripartite motif containing 11)
- TNFRSF1B (TNF receptor superfamily member 1B)
- ZFHX3 (zinc finger homeobox 3)
- NR2F6 (nuclear receptor subfamily 2 group F member 6)
- MED22 (mediator complex subunit 22)
